# TSSK2 (testis specific serine kinase 2)

Organism: Homo sapiens
Source: KEA3, mentha library
Content: binding partners from mentha

Interacting proteins (14):
APP FAM229B HSP90AA1 HSP90AB1 LZTS2 PKM PTPRD SIPA1L1 SKIC2 SRRT TSEN15 TSKS TSSK2 ZC3H15
